CHEMBL500351
Homo sapiens, DSigDB

Evidence: ChEMBL activity

Targets (1):
- MMP13 (matrix metallopeptidase 13)
